Organism: Homo sapiens
Source: Harmonizome dataset GO Biological Process Annotations 2023
Set type: biological process
Association: gene-biological process associations from curated gene annotations
Measurement: association by literature curation

Genes (7):
FSHR NOTCH1 SLC5A5 WT1 NSMF LHCGR PAX8

Gene set: cellular response to gonadotropin stimulus
Any process that results in a change in state or activity of a cell (in terms of movement, secretion, enzyme production, gene expression, etc.) as a result of a gonadotropin stimulus. (Gene Ontology, GO_0071371)
Link: http://amigo.geneontology.org/amigo/term/GO_0071371
